Organism: Homo sapiens
Source: Enrichr library ARCHS4 TFs Coexp
Set type: genes whose expression correlates most with the named gene across public RNA-seq samples
Resource: http://amp.pharm.mssm.edu/archs4

Genes (299):
TMEM187, TMEM221, PCTP, SLITRK5, AC008753.3, DDAH2, CCDC71, RNF175, TPM1, SLC35E2B, CTD-2062F14.2, HES4, ARHGEF19, BCL2L12, FBXO33, DMRT3, GFOD1, CLPSL2, DPM3, ZSWIM7, COL26A1, DCP1A, MRM3, TYRO3, RP11-1042B17.1,
ALDH3A2, S1PR2, PCDHGA3, TCAIM, RPS15AP40, MRPS31P5, CTD-3233P19.8, TMEM9, TPT1P3, IMPG2, RACK1, FZD2, CTD-2270N23.1, DNAJC24, CECR2, HTATSF1P1, C1orf159, ARMCX2, CTD-2218G20.1, RP11-211A18.1, NSMCE4A, RRN3P3, RP11-120B7.1, SGF29, STK24,
RPL7A, ST20, CPSF7, SP8, SIX6, GJD2, RP11-452K12.6, ECI1, AF277315.13, TMSB15A, MTCO1P25, MEX3A, RP11-603B24.1, RIC8B, AC097713.5, BEND3, NPM1P40, RP11-227H15.7, H3P36, CEP120, TBC1D3I, SANBR, NCKIPSD, SOX2, SLAIN1,
CTD-2301A4.1, MAS1, AC111155.1, NMRAL1, LRRC34, COL2A1, TRAPPC4, SOX21, NPM1P17, ZNF521, AGAP10P, RHBDF1, RPSAP61, FBXO46, GKAP1, RPL37P25, POLI, RP11-383G10.3, COA4, SPATC1L, AIPL1, ZBTB25, RPS19, RP11-20O24.4, C8orf33,
GPATCH8, AB019441.29, GREB1L, RPSA, SNX15, DHX36, ZSCAN25, PATZ1, PARVB, SKIDA1, ACSM5P1, RPS20P4, CCL3P1, CDH7, SUPT7L, ZNF621, PRTG, EMC6, RPS7P14, RPL17P25, RPL36AP43, TTC1, LYLDT1, CTB-50L17.2, SBK1,
PLA2G3, NRL, RP11-56H16.1, RPL5P25, RPS15AP17, KCNV2, DMRTA1, TMEM14C, ARVCF, AC005786.3, FIGN, OTX2, KLHL17, RPL17P20, C19orf81, NAV1, TVP23A, RPS15AP11, PPP1R3F, RPL17P2, ADAMTS7, HNRNPA1P65, CLDN22, CBX2, RP11-6J24.3,
TIGD2, CENPV, HTR7P1, RP11-795A2.2, PAX6, PARP11, RP11-296O14.1, PIERCE1, SAAL1, PCGF3, OR7E14P, MRPS7, RPS23P1, SNRPF, RP3-399J4.2, RPL35A, CRB2, CCDC34, PSMC1P5, LSM2, RP11-53I6.1, NUAK2, FZD8, FAM161A, GPR19,
RP9, RPS7P8, TTC31, ZC3H13, HNRNPA1P3, TEDC2, TAF13, SALL2, ARL3, TBCE, FAM106A, C1orf21, RPS15AP38, CTB-31N19.4, PPM1N, RP1-228H13.2, TCF7L2, RMP64, IKBKG, DLK1, CRLS1, P3H4, SLC6A8, RP11-445P17.5, GNB3,
ARMH3, RP3-472M2.2, LIX1, MT-CYB, WNT5B, RPS24P6, ANKRD18B, MYCN, VGLL4, HNRNPA1P40, VSX2, TSPAN18, NPB, RP11-123J14.1, LRP2, REPIN1, GRIK5, RPS16P9, COIL, METRN, NDUFV3, FGFR1, CTD-2550O8.7, RPSAP11, RBP3,
RPS18, FEZF1, SELENOH, HDGF, MTMR2, RPS7, AC108039.3, RPL7P55, PAK1IP1, ZNF41, MTND3P25, PAGR1, PNPLA4, SFRP2, RPL17P37, NDUFS6, HES5, EFS, FOXRED1, TBCAP1, RPSAP55, SAG, RPS10, RPSAP18, LYRM4,
COX7C, NDUFA8, RPRML, AGAP12P, NXT1, HOMEZ, PDCD10, ZNF219, RPS23P5, CCDC138, TMEM254, RCVRN, OR4A14P, TOMM34, RNASEH2B, DRD4, DONSON, KIAA0753, ZNF502, PSIP1, CIART, RP11-113A11.1, DYNC2LI1, RP11-46A10.6, KPNB1,
RP4-591B8.2, RP11-275I14.2, RPS24P17, KB-1247B1.1, MRPL1, PIGZ, PLAGL2, PLGLB1, SULT1A1, RPL17, CERK, MAGOHB, SMOC1, CCDC175, ESF1, SIX5, RP11-43F13.1, RP11-93K22.1, RPL37P6, RPL34P34, AC007365.4, PRDX6, BBC3, RPS3AP42

Set: RAX human tf ARCHS4 coexpression
